Organism: Mus musculus
Source: Alliance of Genome Resources disease annotations
Evidence codes: IEA electronic annotation; TAS traceable author statement

Associated genes (5):
- Gli1 (GLI-Kruppel family member GLI1): marker via orthology, IEA based on GLI1 (Hsa)
- Ptch1 (patched 1): implicated, TAS (Ptch1<dl>) PMID:23897749; TAS (Ptch1<tm1Kmmt>) PMID:12542834; TAS (Ptch1<tm1Zim>) PMID:9585239; 1 more | marker via orthology, IEA based on PTCH1 (Hsa)
- Shh (sonic hedgehog signaling molecule): implicated, TAS (Tg(KRT14-Shh)#Cobm) PMID:19394325
- Smo (smoothened, frizzled class receptor): marker via orthology, IEA based on SMO (Hsa)
- Sufu (SUFU negative regulator of hedgehog signaling): implicated, TAS (Sufu<tm1Rto>) PMID:16459298

Disease: nevoid basal cell carcinoma syndrome
A syndrome characterized by multiple early-onset basal cell carcinoma, multiple jaw keratocysts and skeletal abnormalities.
Identifier: DOID:2512
Synonyms: basal cell nevus syndrome; BCNS; fifth phacomatoses; fifth phacomatosis; Gorlin-Goltz syndrome; Gorlin syndrome
Parent terms: is a bone development disease; is a syndrome; is a Odontogenic Cysts; is a Multiple Abnormalities; is a Multiple Basal Cell Carcinoma
Child terms with annotated genes: nevoid basal cell carcinoma syndrome 1 (1); nevoid basal cell carcinoma syndrome 2 (1)
